Organism: Rattus norvegicus
Source: miEAA, GO Annotations indirect mature

microRNAs (5):
- rno-miR-98-5p
- rno-miR-27a-3p
- rno-miR-17-5p
- rno-miR-27b-3p
- rno-miR-124-3p

microRNA set: intracellular receptor signaling pathway (GO:0030522)
